Organism: Bos taurus
Source: Gene Ontology annotations
Aspect: biological process
Evidence codes: ISS sequence or structural similarity

Genes annotated directly (1):
- ESR1 (estrogen receptor 1): involved in, ISS

GO term: positive regulation of nitric-oxide synthase activity
Any process that activates or increases the activity of the enzyme nitric-oxide synthase.
Identifier: GO:0051000
Synonyms: nitric-oxide synthase activator; NOS activator; positive regulation of NOS activity; up regulation of nitric-oxide synthase activity; up-regulation of nitric-oxide synthase activity; upregulation of nitric-oxide synthase activity
Parent terms: is a regulation of nitric-oxide synthase activity; is a positive regulation of oxidoreductase activity
